Organism: Homo sapiens
Source: Harmonizome dataset CCLE Cell Line Gene Mutation Profiles
Set type: cell line
Association: gene-cell line associations by mutation of gene in cell line
Measurement: gene mutation by hybrid capture sequencing

Genes (116):
AAK1, ABCC3, ACACA, ADAM28, ADAMTS2, ADGRG4, AKAP12, AKAP9, ALS2, ARAF, ARHGEF12, ASPH, ASPSCR1, ATM, ATP13A5, AURKC, AXIN2, BCR, BMP4, CACNB2, CLK1, CLP1, CLTCL1, CSK, CTBP2,
CTLA4, DACH1, DST, DYRK1A, EGFR, EPHA4, EPHB2, ERC1, ETV1, FGFR3, FLNB, FN1, GRIA3, GSDME, GUCY2C, HDAC4, HIF1A, HNF1A, ILK, INPP5D, ITGB1, ITPR2, KLK7, KRAS, LRP1B,
MAML2, MAML3, MAP2K2, MAP3K1, MAP3K13, MAP3K14, MAP3K20, MAP4K3, MAPK14, MAPKBP1, MCL1, MLLT10, MMP20, MRTFA, MYLK, MYT1, NAV3, NCAM1, NCOA3, NPM1, NPRL2, NR1H2, NUP214, P2RX7, PAPPA,
PAX3, PDE4DIP, PDZRN4, PIK3C2A, PIP4K2A, PLCB2, PML, POU5F1B, PPP3R1, PRKAA2, PRKACG, PRKCA, PRKDC, RECQL4, RELA, RPS6KL1, SACS, SEMA5B, SLC6A8, SRPK2, SSU72, STAT3, STIL, STK31, STRADA,
TAF15, TAOK3, TCERG1L, TET2, TEX14, TNFRSF18, TNIK, TNKS2, TPPP, TRIM28, TRIM33, TRPM6, TRPS1, TTBK2, TTN, VEGFC

Set: AMO1
cell line derived from haematopoietic_and_lymphoid_tissue (Cancer Cell Line Encyclopedia)
